GO term: defense response to virus
Species: Canis lupus familiaris
Database: Gene Ontology annotations
Description: Reactions triggered in response to the presence of a virus that act to protect the cell or organism.
Identifier: GO:0051607
Synonyms: antiviral response; defence response to virus; defense response to viruses
Parent terms: is a defense response; is a response to virus
Child terms with annotated genes: suppression of viral release by host (8); antiviral innate immune response (55)
Aspect: biological process
Evidence codes: IBA biological aspect of ancestor; IEA electronic annotation

Genes annotated directly: involved in, IEA (53):
- A0A8I3MHY8
- A0A8I3PVH6
- BCL2 (BCL2 apoptosis regulator)
- BNIP3 (BCL2 interacting protein 3)
- BNIP3L (BCL2 interacting protein 3 like)
- CARD8 (caspase recruitment domain family member 8)
- CGAS (cyclic GMP-AMP synthase)
- CNOT7 (CCR4-NOT transcription complex subunit 7)
- DDX56 (DEAD-box helicase 56)
- DHX15 (DEAH-box helicase 15)
- F2RL1 (F2R like trypsin receptor 1)
- FADD (Fas associated via death domain)
- IFIH1 (interferon induced with helicase C domain 1)
- IFIT2 (interferon induced protein with tetratricopeptide repeats 2)
- IFIT3 (interferon induced protein with tetratricopeptide repeats 3)
- IFIT5 (interferon induced protein with tetratricopeptide repeats 5)
- IFNAR2 (interferon alpha and beta receptor subunit 2)
- IL6 (interleukin 6)
- IRF1 (interferon regulatory factor 1)
- IRF3 (interferon regulatory factor 3)
- LOC477518 (oligoadenylate synthetase-like 2)
- LOC488947 (interferon-induced protein with tetratricopeptide repeats 1)
- MAVS (mitochondrial antiviral signaling protein)
- MX1 (MX dynamin like GTPase 1)
- MYD88 (MYD88 innate immune signal transduction adaptor)
- NCBP1 (nuclear cap binding protein subunit 1)
- NCBP3 (nuclear cap binding subunit 3)
- NFKBIZ (NFKB inhibitor zeta)
- NLRC5 (NLR family CARD domain containing 5)
- NLRP1 (NLR family pyrin domain containing 1)
- NLRP6 (NLR family pyrin domain containing 6)
- OAS1 (2'-5'-oligoadenylate synthetase 1)
- OAS2 (2'-5'-oligoadenylate synthetase 2)
- OAS3 (2'-5'-oligoadenylate synthetase 3)
- OASL (2'-5'-oligoadenylate synthetase like)
- PLSCR1 (phospholipid scramblase 1)
- PMAIP1 (phorbol-12-myristate-13-acetate-induced protein 1)
- PYCARD (PYD and CARD domain containing)
- SETD2 (SET domain containing 2, histone lysine methyltransferase)
- SHFL (shiftless antiviral inhibitor of ribosomal frameshifting)
- SKP2 (S-phase kinase associated protein 2)
- STAT1 (signal transducer and activator of transcription 1)
- STAT2 (signal transducer and activator of transcription 2)
- TLR2 (toll like receptor 2)
- TLR3 (toll like receptor 3)
- TLR7 (toll like receptor 7)
- TRIM25 (tripartite motif containing 25)
- TRIM27 (tripartite motif containing 27)
- TRIM41 (tripartite motif containing 41)
- TRIM56 (tripartite motif containing 56)
- TRIM80 (tripartite motif containing 80)
- ZBP1 (Z-DNA binding protein 1)
- ZNFX1 (zinc finger NFX1-type containing 1)

Genes annotated directly: involved in, IBA; IEA (25):
A0A8I3NJ60, A0A8I3QW15, A0A8I3S6W3, A0A8I3S711, A0A8I3SC01, AICDA, APOBEC3Z1, APOBEC3Z3, DDX60, ISG15, ISG20, LOC119864110, LOC119864112, LOC119864113, LOC119864114, LOC475935, LOC483396, LOC606890, MX2, PRF1, RNASEL, SAMHD1, TLR8, TLR9, ZCCHC3

Genes annotated directly: involved in, IEA; IBA (7):
- RSAD2 (radical S-adenosyl methionine domain containing 2)
- A0A8I3MYC2
- IFNL3 (interferon lambda 3)
- BST2 (bone marrow stromal cell antigen 2)
- A0A8I3N9P3
- IL29L (interleukin 29-like)
- IFNL1 (interferon lambda 1)

Further genes annotated to more specific terms (42):
- PDE12 (phosphodiesterase 12)
- PHB1 (prohibitin 1)
- TRIM62 (tripartite motif containing 62)
- DUS2 (dihydrouridine synthase 2)
- SERINC5 (serine incorporator 5)
- CLPB (ClpB family mitochondrial disaggregase)
- USP20 (ubiquitin specific peptidase 20)
- KAT2A (lysine acetyltransferase 2A)
- TRIM21 (tripartite motif containing 21)
- ATAD3A (ATPase family AAA domain containing 3A)
- NCK1 (NCK adaptor protein 1)
- PBLD (phenazine biosynthesis like protein domain containing)
- TRIM32 (tripartite motif containing 32)
- AKAP1 (A-kinase anchoring protein 1)
- HERC5 (HECT and RLD domain containing E3 ubiquitin protein ligase 5)
- DHX35 (DEAH-box helicase 35)
- MYO1F (myosin IF)
- USP44 (ubiquitin specific peptidase 44)
- CHMP3 (charged multivesicular body protein 3)
- TRIM11 (tripartite motif containing 11)
- SENP7 (SUMO specific peptidase 7)
- DUOX1 (dual oxidase 1)
- SYK (spleen associated tyrosine kinase)
- TRIM65 (tripartite motif containing 65)
- TNF (tumor necrosis factor)
- TRIM28 (tripartite motif containing 28)
- OTUD4 (OTU deubiquitinase 4)
- LOC119877539 (ubiquitin-conjugating enzyme E2 N)
- SERINC3 (serine incorporator 3)
- TRIM7 (tripartite motif containing 7)
- TRIM10 (tripartite motif containing 10)
- MORC3 (MORC family CW-type zinc finger 3)
- RELA (RELA proto-oncogene, NF-kB subunit)
- NMBR (neuromedin B receptor)
- CXCL10 (C-X-C motif chemokine ligand 10)
- RNF135 (ring finger protein 135)
- TRIM8 (tripartite motif containing 8)
- DHX16 (DEAH-box helicase 16)
- TRIM14 (tripartite motif containing 14)
- TRIM59 (tripartite motif containing 59)
- PML (PML nuclear body scaffold)
- DHX58 (DExH-box helicase 58)
